# chemosensory ventral triple row bristle

Organism: Drosophila melanogaster
Source: Alliance of Genome Resources curated wild-type expression

Multiply innervated, recurved chemosensory bristle of the ventral row of triple row wing sensilla (Hartenstein and Posakony, 1989).

Genes expressed here (1):
- dpr1 (defective proboscis extension response 1): (adult stage, in situ reporter); (adult stage, in situ reporter) PMID:11978823

Identifier: FBbt:00004335
Parent terms: is a mechanosensory chaeta; is a wing margin taste bristle; is a ventral triple row bristle
